# gonadotropin-releasing hormone receptor activity

Organism: Xenopus tropicalis
Source: Gene Ontology annotations
Aspect: molecular function
Evidence codes: IBA biological aspect of ancestor

Combining with gonadotropin-releasing hormone to initiate a change in cell activity. Gonadotropin-releasing hormone (GnRH) is a peptide hormone responsible for the release of follicle-stimulating hormone (FSH) and luteinizing hormone (LH) from the anterior pituitary. GnRH is synthesized and released by the hypothalamus.

Genes annotated directly (3):
- gnrhr2/nmi (type 2/nmI gonadotropin-releasing hormone receptor): enables, IBA
- gpr173 (G protein-coupled receptor 173): enables, IBA
- gnrhr (gonadotropin releasing hormone receptor): enables, IBA

Identifier: GO:0004968
Synonyms: GnRH receptor activity; gonadotrophin-releasing hormone receptor activity
Parent terms: is a G protein-coupled receptor activity; is a protein-hormone receptor activity
